GO term: cellular response to nicotine
Species: Rattus norvegicus
Database: Gene Ontology annotations
Description: Any process that results in a change in state or activity of a cell (in terms of movement, secretion, enzyme production, gene expression, etc.) as a result of a nicotine stimulus.
Identifier: GO:0071316
Parent terms: is a response to nicotine; is a cellular response to chemical stimulus
Aspect: biological process
Evidence codes: IDA direct assay; IEA electronic annotation; IEP expression pattern; IMP mutant phenotype; ISO sequence orthology; ISS sequence or structural similarity

Genes annotated directly (15):
- Kcnj11 (potassium inwardly-rectifying channel, subfamily J, member 11): involved in, IEP PMID:22403787
- Msx1 (msh homeobox 1): involved in, IEP PMID:20339300
- Tnf (tumor necrosis factor): involved in, IEA; ISO
- Chrna5 (cholinergic receptor nicotinic alpha 5 subunit): involved in, IMP PMID:30293722
- Col2a1 (collagen type II alpha 1 chain): involved in, IEP PMID:22766705
- B2m (beta-2 microglobulin): involved in, ISO
- Rela (RELA proto-oncogene, NF-kB subunit): involved in, ISO
- Serpine1 (serpin family E member 1): involved in, IEP PMID:21596853
- Igf1 (insulin-like growth factor 1): involved in, IEP PMID:23454400
- Bad (BCL2-associated agonist of cell death): involved in, ISS; ISO
- Dbh (dopamine beta-hydroxylase): involved in, IEP PMID:20827341
- Ntrk1 (neurotrophic receptor tyrosine kinase 1): involved in, IDA PMID:16280603
- Th (tyrosine hydroxylase): involved in, IEP PMID:20827341
- Nfkb1 (nuclear factor kappa B subunit 1): involved in, ISO
- Chrna2 (cholinergic receptor nicotinic alpha 2 subunit): involved in, IDA PMID:19385992
